Organism: Mus musculus
Source: MSigDB 2026.2.Mm, Mammalian Phenotype Ontology

Members (67):
- Actb (actin, beta)
- Acvr2a (activin receptor IIA)
- Akap12 (A kinase anchor protein 12)
- Alk (anaplastic lymphoma kinase)
- Arb2a (ARB2 cotranscriptional regulator A)
- Bmi1 (Bmi1 proto-oncogene, polycomb ring finger)
- Brdt (bromodomain, testis-specific)
- Ccdc157 (coiled-coil domain containing 157)
- Cd9 (CD9 antigen)
- Cdkn1c (cyclin dependent kinase inhibitor 1C)
- Cftr (CF transmembrane conductance regulator)
- Chd7 (chromodomain helicase DNA binding protein 7)
- Chst8 (carbohydrate sulfotransferase 8)
- Clspn (claspin)
- Col1a1 (collagen, type I, alpha 1)
- Cpap (centrosome assembly and centriole elongation protein)
- Cyp7b1 (cytochrome P450, family 7, subfamily b, polypeptide 1)
- Dnajc6 (DnaJ heat shock protein family (Hsp40) member C6)
- Egfr (epidermal growth factor receptor)
- Fhl5 (four and a half LIM domains 5)
- Fshr (follicle stimulating hormone receptor)
- Gata4 (GATA binding protein 4)
- Gh (growth hormone)
- Ghr (growth hormone receptor)
- Gnrh1 (gonadotropin releasing hormone 1)
- Gnrhr (gonadotropin releasing hormone receptor)
- Hoxa5 (homeobox A5)
- Hsd17b1 (hydroxysteroid (17-beta) dehydrogenase 1)
- Hsd17b3 (hydroxysteroid (17-beta) dehydrogenase 3)
- Inhba (inhibin beta-A)
- Kiss1r (KISS1 receptor)
- Kit (Kit proto-oncogene receptor tyrosine kinase)
- Lepr (leptin receptor)
- Lhcgr (luteinizing hormone/choriogonadotropin receptor)
- Lhx3 (LIM homeobox protein 3)
- Lpin1 (lipin 1)
- Magel2 (MAGE family member L2)
- Mir505 (microRNA 505)
- Mkrn3 (makorin, ring finger protein, 3)
- Mmp14 (matrix metallopeptidase 14 (membrane-inserted))
- Mthfr (methylenetetrahydrofolate reductase)
- Ncoa3 (nuclear receptor coactivator 3)
- Nhlh2 (nescient helix loop helix 2)
- Nos3 (nitric oxide synthase 3, endothelial cell)
- Npr2 (natriuretic peptide receptor 2)
- Nr0b2 (nuclear receptor subfamily 0, group B, member 2)
- Nr2c2 (nuclear receptor subfamily 2, group C, member 2)
- Nr2f2 (nuclear receptor subfamily 2, group F, member 2)
- Nsmf (NMDA receptor synaptonuclear signaling and neuronal migration factor)
- Nupr1 (nuclear protein transcription regulator 1)
- Olfm1 (olfactomedin 1)
- Otx1 (orthodenticle homeobox 1)
- Polr3h (polymerase (RNA) III (DNA directed) polypeptide H)
- Pts (6-pyruvoyl-tetrahydropterin synthase)
- Rln1 (relaxin 1)
- Rora (RAR-related orphan receptor alpha)
- Rpl29 (ribosomal protein L29)
- Slc14a1 (solute carrier family 14 (urea transporter), member 1)
- Smpd3 (sphingomyelin phosphodiesterase 3, neutral)
- Sp4 (trans-acting transcription factor 4)
- Tac2 (tachykinin 2)
- Taf4b (TATA-box binding protein associated factor 4b)
- Tnfaip3 (tumor necrosis factor, alpha-induced protein 3)
- Ube2d2a (ubiquitin-conjugating enzyme E2D 2A)
- Ube2q1 (ubiquitin-conjugating enzyme E2Q family member 1)
- Vgf (VGF nerve growth factor inducible)
- Wdr11 (WD repeat domain 11)

Gene set: MP_ABNORMAL_SEXUAL_MATURATION
a delay or a block in the development of the sexual organs at a given age
Exact source: MP:0001937
